Organism: Mus musculus
Source: miEAA, miRWalk Pathways mature

microRNAs (13):
mmu-miR-362-5p, mmu-miR-340-5p, mmu-miR-7b-5p, mmu-miR-34b-5p, mmu-miR-17-5p, mmu-miR-541-5p, mmu-miR-301b-3p, mmu-miR-181a-5p, mmu-miR-9-5p, mmu-miR-124-3p, mmu-miR-15a-5p, mmu-miR-19b-3p, mmu-miR-26a-5p

microRNA set: WP1771 Kennedy pathway
